GOBP_REGULATION_OF_CELL_COMMUNICATION_BY_ELECTRICAL_COUPLING
Mus musculus, MSigDB 2026.2.Mm, GO biological process

regulation of cell communication by electrical coupling

Exact source: GO:0010649

Members (16):
Gja5, Cabp1, Calm3, Irx3, Calm1, Gja1, Tmem43, Gjd3, Cav1, Hrc, Casq2, Sri, Pde4d, Ank3, Camk2d, Calm2
